microRNA set: acylglycerol O-acyltransferase activity (GO:0016411)
Species: Mus musculus
Database: miEAA, GO Annotations indirect mature

microRNAs (3):
- mmu-miR-1192
- mmu-miR-124-3p
- mmu-miR-495-3p
